Signature: Bone_Heller08_324genes
Species: Homo sapiens
Database: GeneSigDB
Description: Supplementary Table 2. Genes up-regulated >4-fold after TSA treatment of MM cell lines
Tissue: Bone
Study organism: Human
Platform: affy_U133A
Source paper: PMID 18172295, SuppTable21

Genes (268):
ENPP2, AASS, KIF4A, HMG20B, RCN3, L1CAM, PIK3CD, BLTP1, MEF2C, ZNF556, ACACA, LLGL2, SFXN3, CENPF, NCOA2, ASMTL, CEP131, SDC4, SPAG6, H4C12, PPARD, MAPK8IP1, PDGFRL, TOP2A, CLTC,
PTTG1IP, HBA2, TUFT1, PCSK1N, TYK2, MYO9B, SORBS1, DAPK3, PPL, PTENP1, GPSM2, ITGA7, WASF1, GRN, NEU1, PPP2R3B, CYP46A1, MAPKAPK2, H3C12, AGRN, EFHC1, ANKRD13C-DT, MT2A, NRTN, H2AC25,
FN1, RNF128, TSPAN4, ALDOC, AKR1C3, SBF1, SERPINI1, ZZEF1, FGFR4, RNASE4, TTLL1, APLP2, DOCK9, CDC34, CALCOCO1, DPM3, DLX2, TIMP3, ID2, TST, CFH, H1-0, ING1, SHTN1, HCFC1R1,
ADARB1, WDR19, H2AC6, PLD3, MACROH2A1, IFIT1, LAMP3, SCML1, H2AZ2, H1-10, H2AC17, MT1X, DNM2, H2AC13, NRGN, ADCY9, BMP2K, HERC1, SLC25A28, H3C2, CGREF1, ANKRD6, NAALAD2, CAMTA1, MXRA7,
STARD3, HSPA2, CDC37, PDLIM7, H2AJ, PAGR1, PIGV, TSPAN12, PFN2, CLPTM1, FHL1, H4C8, CCNF, FAM20C, BIRC5, MLF1, SEC23IP, ZBTB20, UBD, GMPR, ADAM15, SPAG9, JUNB, ITGA6, TOP3B,
KLF2, FTL, CYP1A1, APLP1, IL13RA1, MARCKSL1, MFSD12, TMEM47, SLC9A1, CRK, CD9, DBN1, HLA-DPB1, DDAH2, TMEM259, GNS, NEFL, JUP, GPM6A, FER, PRPH, ARG2, SLC16A3, EPAS1, HPSE,
JAG2, KATNB1, GPAA1, GLCE, PEG10, VRK3, FDXR, PLXNA3, ATP13A2, CACNA1G, DOCK6, MT1E, NEDD9, COTL1, GM2A, CENPE, CDK10, BBLN, MSX1, CXCL10, SLC4A8, MSH5, CDKN1C, CDKN1A, NCOA3,
HLA-DRB4, CDKL3, SOX4, ALDH4A1, PTGER4, VCL, DNAAF11, HES1, NCAM1, GSTM4, SLC17A7, MAN1B1, TAOK3, CSRP2, GATA4, STAT1, SPINK2, FSCN1, BLVRB, POR, SELENOP, NUDT11, H2AC11, PRDX2, SNTA1,
MT1H, MT1F, SMARCD3, BAIAP3, CCHCR1, RAB4B, CTTN, DHRS2, HBA1, TMEFF1, H3C4, KHK, H2AC14, MAOA, IDI1, RALGPS1, CDC20, ABAT, BCL6, SFI1, S100A4, G6PD, NR4A2, RRAS, DNM3,
HLA-DPA1, FTCD, CPD, BRWD1, H2BC8, TXNIP, H2BC21, PPM1E, GSN, H3-3B, BIRC3, CDKN2D, HLA-DRB1, TK1, MYRF, HDAC3, PDE4DIP, RABL2B, ENAH, PLK2, ACSL3, ATP6V0D1, MARK2, GAGE4, RTN2,
CHCHD7, SYT11, CYRIA, PRKAR2B, MBTD1, MGST3, H4C9, TRIP6, H2AC8, CRIP2, H3C10, AKAP12, SLC6A8, SH3GL3, ZSWIM8, RAD9A, SEZ6L2, EHBP1L1
